# regulation of macrophage chemotaxis (GO:0010758)

Organism: Mus musculus
Source: miEAA, GO Annotations indirect mature

microRNAs (6):
mmu-miR-340-5p mmu-miR-702-3p mmu-miR-362-3p mmu-miR-329-3p mmu-miR-1894-3p mmu-miR-342-3p
